Pathway: Suprofen Action Pathway
Species: Rattus norvegicus
Database: SMPDB, Enrichment Map gene sets
Identifier: SMP0000101
Note: members projected from human orthologs

Genes (25):
Prxl2b Cbr1 Gpx1 Cyp2j4 Akr1c3 Cyp4f4 Cyp2e1 Cyp2b2 Ptgs2 Ephx2 Alox12 Tbxas1 Ptgs1 Lta4h Alox12b Ptgis Cyp4f17 Ptges Ptgds Cyp4f18 Cyp2u1 Alox5 Ltc4s Alox15 Alox15b
